Organism: Caenorhabditis elegans
Source: WormEnrichr library GO Biological Process GeneRIF Predicted zscore
Set type: genes predicted for the term from their co-expression with genes already linked to it

Genes (200):
abi-1, acs-13, aka-1, C01F1.6, C04B4.2, C06A1.4, C16C8.12, C27C12.3, C27D9.1, C50B6.3, C50E3.5, C50F2.2, cbd-1, cdc-25.1, cdc-48.1, cec-10, ced-3, cey-2, cey-3, cgh-1, chs-1, clk-2, cpb-3, cpg-1, crml-1,
cyb-2.2, cye-1, D1044.6, dab-1, daf-18, dagl-2, daz-1, deps-1, dgtr-1, dna-2, ect-2, egg-1, egg-2, egg-3, egg-6, eif-2A, ent-5, era-1, F02E8.4, F19B10.5, F23D12.2, F26G1.1, F31F6.1, F31F6.2, F31F6.3,
F41H10.3, F45F2.10, F46B6.5, F54E12.2, F55A11.7, F55A12.5, F56C9.10, F56C9.3, F56C9.6, gex-5, gfat-2, gla-3, gld-1, gld-3, gld-4, gldi-5, gln-5, glp-1, gls-1, gon-14, gyg-2, H04D03.2, hcp-1, hop-1, hpo-40,
hrde-1, hxk-1, ifet-1, ima-1, ima-2, inpp-4B, K09E3.7, K11H3.4, K12D12.5, kin-4, klc-1, larp-5, lex-1, lotr-1, marc-3, meg-1, meg-2, meg-4, memi-1, memi-2, memi-3, mes-1, mex-1, mex-5, mex-6,
mina-1, mip-1, mip-2, mre-11, mrp-4, mrp-7, msh-6, mut-7, nefr-1, nemp-1, nfx-1, nmy-2, nos-1, nos-3, npp-14, npp-7, npp-9, ntl-2.2, num-1, oma-2, oops-1, orc-1, par-3, parp-1, pgap-1,
picc-1, plk-1, plk-3, pold-1, ptc-1, ptr-2, puf-10, puf-11, puf-3, puf-5, puf-6, puf-7, puf-8, pup-2, R04D3.3, R06C7.2, R07B7.2, R119.1, rad-54.L, rcor-1, rev-3, rga-3, rme-2, rmh-1, rnp-8,
rskn-1, samp-1, sel-5, sep-1, smc-6, snpc-1.2, spn-4, sqv-5, srgp-1, sumv-1, sun-1, szy-4, T07C4.3, T11G6.5, T12C9.7, T13F2.6, T19B4.5, T22D1.5, T24D1.3, tbc-2, tdc-1, trcs-1, trcs-2, uba-1, ubxn-6,
ufd-3, usip-1, usp-4, usp28, W06B4.1, wago-1, wago-4, wdr-5.3, wee-1.3, xnd-1, Y41D4B.4, Y43E12A.3, Y56A3A.16, Y57A10A.31, Y59A8B.21, Y65A5A.2, zif-1, zipt-7.1, ZK616.5, ZK688.5, ZK973.1, ztf-20, zwl-1, zyg-11, zyg-9

Gene list: regulation of oocyte development (GO:0060281)
